Infiltrating duct carcinoma of female breast
Homo sapiens, DisGeNET, all sources

UMLS: C3165106
Class: Neoplastic Process

Score 0.3 or more (21):
- ATR (ATR checkpoint kinase)
- EPHA8 (EPH receptor A8)
- FGFR1 (fibroblast growth factor receptor 1)
- GRK6 (G protein-coupled receptor kinase 6)
- MAK (male germ cell associated kinase)
- PDGFRB (platelet derived growth factor receptor beta)
- PKN1 (protein kinase N1)
- TTN (titin)
- RPS6KA4 (ribosomal protein S6 kinase A4)
- CDC42BPB (CDC42 binding protein kinase beta)
- TESK2 (testis associated actin remodelling kinase 2)
- SMG1 (SMG1 nonsense mediated mRNA decay associated PI3K related kinase)
- RPS6KC1 (ribosomal protein S6 kinase C1)
- TRPM7 (transient receptor potential cation channel subfamily M member 7)
- CAMK1G (calcium/calmodulin dependent protein kinase IG)
- CDK15 (cyclin dependent kinase 15)
- DCLK3 (doublecortin like kinase 3)
- NRK (Nik related kinase)
- ANKK1 (ankyrin repeat and kinase domain containing 1)
- EPHA10 (EPH receptor A10)
- MYLK4 (myosin light chain kinase family member 4)
